# pcaf complex

Organism: Homo sapiens
Source: Harmonizome dataset COMPARTMENTS Text-mining Protein Localization Evidence Scores
Set type: cellular component
Association: protein-cellular component associations from automated text-mining of biomedical literature
Measurement: association by text-mining

A large multiprotein complex that possesses histone acetyltransferase activity and is involved in regulation of transcription. The composition is similar to that of the SAGA complex, but includes fewer Spt and Ada proteins, and more TAFs. (Gene Ontology, GO_0000125)

Genes (26):
CCDC134, KAT2B, SF3B3, TADA2A, H3-5, DDB2, TAF8, IL7, DDB1, GLI1, KAT5, SMAD4, H4C15, H4C2, H4C14, H4C4, H4C1, H4C12, H4C11, H4C9, H4C8, H4C5, H4C6, H4C3, H4C13,
H4C16
